# Gap junction assembly

Organism: Homo sapiens
Source: Harmonizome dataset Reactome Pathways 2014
Set type: pathway

Assembly of gap junctions, which are found in most animal tissues, and serve as direct connections between the cytoplasms of adjacent cells. They provide open channels through the plasma membrane, allowing ions and small molecules (less than approximately a thousand daltons) to diffuse freely between neighboring cells, but preventing the passage of proteins and nucleic acids. (Gene Ontology, GO_0016264)

Genes (19):
GJA1, GJA10, GJA3, GJA4, GJA5, GJA8, GJA9, GJB1, GJB2, GJB3, GJB4, GJB5, GJB6, GJB7, GJC1, GJC2, GJD2, GJD3, GJD4

Link: http://www.reactome.org/PathwayBrowser/#/R-HSA-190861
